PD231594
Homo sapiens, Probes & Drugs

Targets (4):
- HPGD (15-hydroxyprostaglandin dehydrogenase): biochemical pActivity 4.7
- GAA (alpha glucosidase): biochemical pActivity 6.8
- AMPC: biochemical pActivity 5.65
- RORC (RAR related orphan receptor C): biochemical pActivity 4.95
